Relations of Homo sapiens TAFAZZIN in curated interaction databases, through Pathway Commons

TAFAZZIN interacts with ACAD10 (BioGRID) [PMID 33961781]; ACSF2 (BioGRID) [PMID 33961781]; ADAM10 (BioGRID) [PMID 26186194, 33961781]; ADAM11 (IntAct/BioGRID) [PMID 26186194, 28514442, 33961781]; ADAMTS2 (BioGRID) [PMID 26186194]; ADAMTS7 (BioGRID) [PMID 33961781]; ADGRV1 (BioGRID) [PMID 26186194]; ANKRD46 (IntAct/BioGRID) [PMID 26186194, 28514442, 33961781]; APLNR (BioGRID) [PMID 33961781]; ARSK (IntAct/BioGRID) [PMID 26186194, 28514442, 33961781]; ASB7 (BioGRID) [PMID 33961781]; ASPH (BioGRID) [PMID 33961781]; ATRN (BioGRID) [PMID 33961781]; B3GALNT2 (IntAct/BioGRID) [PMID 28514442, 33961781]; B3GLCT (BioGRID) [PMID 26186194, 33961781]; BCKDHA (BioGRID) [PMID 33961781]; BCKDK (BioGRID) [PMID 33961781]; BMP7 (IntAct/BioGRID) [PMID 26186194, 28514442, 33961781]; BMP8A (BioGRID) [PMID 33961781]; BMP8B (IntAct/BioGRID) [PMID 26186194, 28514442]; BTD (BioGRID) [PMID 26186194]; BTRC (BioGRID) [PMID 20858893, 22078877, 22692215, 35713976]; C1QL4 (BioGRID) [PMID 33961781]; CA11 (IntAct/BioGRID) [PMID 26186194, 28514442]; CACNA2D1 (IntAct/BioGRID) [PMID 26186194, 28514442, 33961781].
TAFAZZIN interacts with CACNA2D2 (BioGRID) [PMID 26186194, 33961781]; CALR (IntAct) [PMID 32814053]; CBR4 (BioGRID) [PMID 33961781]; CD109 (IntAct/BioGRID) [PMID 26186194, 28514442, 33961781]; CD151 (BioGRID) [PMID 33961781]; CEACAM8 (BioGRID) [PMID 33961781]; CERCAM (IntAct/BioGRID) [PMID 26186194, 28514442, 33961781]; CFTR (IntAct) [PMID 35156780]; CHGB (IntAct/BioGRID/HPRD) [PMID 16169070]; CHRNA5 (BioGRID) [PMID 33961781]; CHST14 (BioGRID) [PMID 33961781]; CLEC12B (BioGRID) [PMID 33961781]; CLGN (BioGRID) [PMID 33961781]; CNTNAP3 (IntAct/BioGRID) [PMID 26186194, 28514442, 33961781]; COL18A1 (IntAct/BioGRID) [PMID 26186194, 28514442, 33961781]; COL6A1 (BioGRID) [PMID 33961781]; COL6A2 (BioGRID) [PMID 26186194, 33961781]; CPA5 (BioGRID) [PMID 33961781]; CRELD2 (BioGRID) [PMID 33961781]; CSNK1E (BioGRID) [PMID 20858893]; CUL1 (BioGRID) [PMID 35713976]; CYP24A1 (BioGRID) [PMID 33961781]; DLST (IntAct) [PMID 32814053]; DPEP2 (IntAct/BioGRID) [PMID 28514442, 33961781]; DVL2 (IntAct) [PMID 20412773].
TAFAZZIN interacts with EARS2 (BioGRID) [PMID 33961781]; EDEM2 (IntAct/BioGRID) [PMID 26186194, 28514442, 33961781]; EGLN1 (BioGRID) [PMID 35937460]; FAT1 (BioGRID) [PMID 26186194]; FRAS1 (IntAct/BioGRID) [PMID 26186194, 28514442, 33961781]; FREM2 (BioGRID) [PMID 26186194]; FUT11 (IntAct/BioGRID) [PMID 26186194, 28514442, 33961781]; GALNS (IntAct/BioGRID) [PMID 26186194, 28514442, 33961781]; GALNT18 (IntAct/BioGRID) [PMID 26186194, 28514442, 33961781]; GALNT7 (BioGRID) [PMID 26186194]; GLS (BioGRID) [PMID 33961781]; GNPTG (BioGRID) [PMID 26186194, 33961781]; GPC3 (IntAct/BioGRID) [PMID 26186194, 28514442]; GPR182 (BioGRID) [PMID 33961781]; GSK3B (BioGRID) [PMID 22692215]; GUSB (BioGRID) [PMID 26186194, 33961781]; H3-4 (IntAct/BioGRID) [PMID 30021884]; H6PD (IntAct/BioGRID) [PMID 26186194, 28514442, 33961781]; HAPLN3 (IntAct/BioGRID) [PMID 26186194, 28514442, 33961781]; HDHD5 (BioGRID) [PMID 33961781]; HLA-B (BioGRID) [PMID 33961781]; HLA-F (BioGRID) [PMID 26186194]; HSPA5 (BioGRID) [PMID 33961781]; HSPD1 (IntAct/BioGRID) [PMID 26186194, 28514442, 33961781]; HYAL2 (IntAct/BioGRID) [PMID 26186194, 28514442, 33961781].
TAFAZZIN interacts with IDS (IntAct/BioGRID) [PMID 26186194, 28514442, 33961781]; IDUA (BioGRID) [PMID 33961781]; ITGA2 (BioGRID) [PMID 33961781]; ITGA7 (IntAct/BioGRID) [PMID 26186194, 28514442, 33961781]; ITGA8 (IntAct/BioGRID) [PMID 26186194, 28514442, 33961781]; ITGAV (IntAct/BioGRID) [PMID 26186194, 28514442, 33961781]; ITGB4 (BioGRID) [PMID 33961781]; JOSD2 (BioGRID) [PMID 35024322]; LAMA3 (IntAct/BioGRID) [PMID 26186194, 28514442, 33961781]; LAMP2 (IntAct/BioGRID) [PMID 28514442, 33961781]; LARGE2 (IntAct/BioGRID) [PMID 26186194, 28514442, 33961781]; LARS2 (BioGRID) [PMID 33961781]; LATS1 (BioGRID) [PMID 22078877, 24107629, 33141042]; LATS2 (BioGRID) [PMID 20858893]; LINC01565 (BioGRID) [PMID 33961781]; LIPH (IntAct/BioGRID) [PMID 28514442, 33961781]; LMF1 (BioGRID) [PMID 26186194, 33961781]; LMLN (IntAct/BioGRID) [PMID 28514442, 33961781]; LOXL2 (IntAct/BioGRID) [PMID 26186194, 28514442, 33961781]; LRIG3 (BioGRID) [PMID 26186194]; LRP1B (IntAct/BioGRID) [PMID 26186194, 28514442, 33961781]; LRP5 (IntAct/BioGRID) [PMID 26186194, 28514442, 33961781]; LRP6 (IntAct/BioGRID) [PMID 26186194, 28514442, 33961781]; LRRTM1 (BioGRID) [PMID 33961781]; LY86 (BioGRID) [PMID 33961781].
TAFAZZIN interacts with LYZL2 (BioGRID) [PMID 33961781]; MAN2A2 (IntAct/BioGRID) [PMID 28514442, 33961781]; MANBA (IntAct/BioGRID) [PMID 26186194, 28514442, 33961781]; MBTPS1 (IntAct/BioGRID) [PMID 26186194, 28514442, 33961781]; MEGF8 (BioGRID) [PMID 26186194, 33961781]; MELTF (BioGRID) [PMID 26186194, 33961781]; MFGE8 (BioGRID) [PMID 33961781]; MGRN1 (BioGRID) [PMID 26186194, 33961781]; MICA (IntAct/BioGRID) [PMID 26186194, 28514442, 33961781]; MOV10 (BioGRID) [PMID 22658674]; MOXD1 (BioGRID) [PMID 26186194]; NAAA (BioGRID) [PMID 33961781]; NAGA (IntAct/BioGRID) [PMID 26186194, 28514442, 33961781]; NAGLU (IntAct/BioGRID) [PMID 26186194, 28514442, 33961781]; NAPSA (BioGRID) [PMID 33961781]; NARS2 (BioGRID) [PMID 33961781]; NDST1 (IntAct/BioGRID) [PMID 26186194, 28514442, 33961781]; NDST2 (BioGRID) [PMID 26186194]; NEK7 (IntAct) [PMID 32814053]; NHERF2 (HPRD) [PMID 11118213]; NHLRC3 (BioGRID) [PMID 26186194]; NID1 (IntAct/BioGRID) [PMID 28514442, 33961781]; NID2 (IntAct/BioGRID) [PMID 26186194, 28514442, 33961781]; NIT1 (IntAct/BioGRID) [PMID 28514442, 33961781]; NLGN2 (BioGRID) [PMID 33961781].
TAFAZZIN interacts with NPTX1 (IntAct/BioGRID) [PMID 28514442]; NR2F6 (BioGRID) [PMID 33961781]; NRP2 (IntAct/BioGRID) [PMID 26186194, 28514442, 33961781]; NSUN4 (BioGRID) [PMID 33961781]; NXF1 (BioGRID) [PMID 22658674]; OLFM4 (BioGRID) [PMID 33961781]; OS9 (BioGRID) [PMID 33961781]; OSTM1 (BioGRID) [PMID 33961781]; P3H4 (BioGRID) [PMID 26186194]; PAM (IntAct/BioGRID) [PMID 26186194, 28514442, 33961781]; PCCA (BioGRID) [PMID 33961781]; PCSK9 (BioGRID) [PMID 33961781]; PDGFRA (BioGRID) [PMID 33961781]; PLAUR (IntAct/BioGRID) [PMID 26186194, 28514442, 33961781]; PLTP (IntAct/BioGRID) [PMID 28514442, 33961781]; PLXNA1 (BioGRID) [PMID 26186194, 33961781]; PLXNA2 (IntAct/BioGRID) [PMID 26186194, 28514442, 33961781]; PLXNA3 (BioGRID) [PMID 33961781]; POGLUT1 (IntAct/BioGRID) [PMID 26186194, 28514442, 33961781]; POGLUT2 (IntAct/BioGRID) [PMID 26186194, 28514442, 33961781]; PON2 (BioGRID) [PMID 33961781]; PPOX (BioGRID) [PMID 33961781]; PTH2R (BioGRID) [PMID 33961781]; RLN1 (BioGRID) [PMID 33961781]; RSAD1 (BioGRID) [PMID 33961781].
TAFAZZIN interacts with RUNX1 (HPRD) [PMID 11118213]; SARDH (BioGRID) [PMID 33961781]; SCGB2A2 (BioGRID) [PMID 33961781]; SCNN1A (BioGRID) [PMID 33961781]; SEL1L3 (BioGRID) [PMID 33961781]; SELENON (BioGRID) [PMID 26186194, 33961781]; SEMA3B (BioGRID) [PMID 33961781]; SLC15A1 (BioGRID) [PMID 33961781]; SLC22A4 (BioGRID) [PMID 33961781]; SLCO4A1 (BioGRID) [PMID 33961781]; SMOC1 (IntAct/BioGRID) [PMID 26186194, 28514442]; SORL1 (BioGRID) [PMID 33961781]; SORT1 (BioGRID) [PMID 33961781]; ST14 (BioGRID) [PMID 33961781]; STK3 (BioGRID) [PMID 22078877]; SUMF1 (IntAct/BioGRID) [PMID 26186194, 28514442, 33961781]; TATDN1 (BioGRID) [PMID 33961781]; TBC1D9B (IntAct/BioGRID) [PMID 26186194, 28514442]; TEAD1 (BioGRID) [PMID 35637948]; TMEM131 (IntAct/BioGRID) [PMID 26186194, 28514442, 33961781]; TMEM132A (IntAct/BioGRID) [PMID 26186194, 28514442, 33961781]; TMEM25 (IntAct/BioGRID) [PMID 26186194, 28514442, 33961781]; TOR3A (IntAct/BioGRID) [PMID 26186194, 28514442, 33961781]; TXNDC15 (IntAct/BioGRID) [PMID 26186194, 28514442, 33961781]; TXNDC16 (IntAct/BioGRID) [PMID 26186194, 28514442, 33961781].
TAFAZZIN interacts with UQCRFS1 (BioGRID) [PMID 33961781]; USP1 (BioGRID) [PMID 33114077, 35637948]; USP14 (BioGRID) [PMID 35906484]; USP15 (BioGRID) [PMID 36635430]; USP26 (BioGRID) [PMID 35397626]; USP36 (BioGRID) [PMID 35820928]; VWDE (IntAct/BioGRID) [PMID 26186194, 28514442, 33961781]; XYLT2 (IntAct/BioGRID) [PMID 26186194, 28514442, 33961781]; YAP1 (BioGRID) [PMID 28346439]; YWHAE (HPRD) [PMID 11118213].